# decreased width of the craniofacial region

Organism: Xenopus laevis
Source: Xenbase phenotype annotations

skinny or decreased width of the craniofacial region.

Genes whose perturbation gives this phenotype (5):
- cdr2.L (cerebellar degeneration related protein 2 L homeolog): morpholino injection PMID:33819264
- cdr2.S (cerebellar degeneration related protein 2 S homeolog): morpholino injection PMID:33819264
- lhx8.L (LIM homeobox 8 L homeolog): morpholino injection PMID:22405964
- lhx8.S (LIM homeobox 8 S homeolog): morpholino injection PMID:22405964
- polr3e.L (polymerase (RNA) III (DNA directed) polypeptide E (80kD) L homeolog): morpholino injection PMID:33819264

Identifier: XPO:0103826
Synonyms: skinny craniofacial region
